MP_ABNORMAL_INTERVENTRICULAR_GROOVE_MORPHOLOGY
Mus musculus, MSigDB 2026.2.Mm, Mammalian Phenotype Ontology

any structural anomaly of the indentation dividing the two ventricles, comprised of the sulcus interventricularis anterior and the sulcus interventricularis posterior

Exact source: MP:0004032

Members (7):
- Epo (erythropoietin)
- Epor (erythropoietin receptor)
- Fgfr2 (fibroblast growth factor receptor 2)
- Jarid2 (jumonji and AT-rich interaction domain containing 2)
- Myl2 (myosin, light polypeptide 2, regulatory, cardiac, slow)
- Ryr1 (ryanodine receptor 1, skeletal muscle)
- Sall4 (spalt like transcription factor 4)
